microRNA set: METTL7A
Species: Homo sapiens
Database: miEAA, NPInter mature

microRNAs (81):
- hsa-miR-618
- hsa-miR-556-3p
- hsa-miR-376c-3p
- hsa-miR-504-5p
- hsa-miR-27b-3p
- hsa-miR-30c-2-3p
- hsa-miR-940
- hsa-miR-944
- hsa-miR-520e-3p
- hsa-miR-25-3p
- hsa-miR-1285-3p
- hsa-miR-4311
- hsa-miR-342-3p
- hsa-miR-30c-1-3p
- hsa-miR-4267
- hsa-miR-4258
- hsa-miR-577
- hsa-miR-495-3p
- hsa-miR-3065-3p
- hsa-miR-18a-3p
- hsa-miR-103a-2-5p
- hsa-miR-520f-3p
- hsa-miR-208b-3p
- hsa-miR-138-1-3p
- hsa-miR-372-3p
- hsa-miR-1264
- hsa-miR-612
- hsa-miR-27a-3p
- hsa-miR-26a-2-3p
- hsa-miR-520a-3p
- hsa-miR-211-5p
- hsa-miR-376b-3p
- hsa-miR-130b-3p
- hsa-miR-520b-3p
- hsa-miR-4266
- hsa-miR-208a-3p
- hsa-miR-1226-3p
- hsa-miR-548a-3p
- hsa-miR-302a-3p
- hsa-miR-548p
- hsa-miR-127-3p
- hsa-miR-138-2-3p
- hsa-miR-335-3p
- hsa-miR-512-3p
- hsa-miR-302e
- hsa-miR-3128
- hsa-miR-520d-3p
- hsa-miR-126-3p
- hsa-miR-548e-3p
- hsa-miR-548d-3p
- hsa-miR-204-5p
- hsa-miR-196a-3p
- hsa-miR-548o-3p
- hsa-miR-18b-3p
- hsa-miR-3163
- hsa-miR-499a-3p
- hsa-miR-302c-3p
- hsa-miR-1286
- hsa-miR-373-3p
- hsa-miR-1253
- hsa-miR-744-3p
- hsa-miR-363-3p
- hsa-miR-513a-3p
- hsa-miR-367-3p
- hsa-miR-221-3p
- hsa-miR-302b-3p
- hsa-miR-661
- hsa-miR-92a-1-5p
- hsa-miR-376a-3p
- hsa-miR-616-3p
- hsa-miR-32-3p
- hsa-miR-4287
- hsa-miR-431-3p
- hsa-miR-1323
- hsa-miR-629-3p
- hsa-miR-1202
- hsa-miR-520c-3p
- hsa-miR-302d-3p
- hsa-miR-92b-3p
- hsa-miR-548f-3p
- hsa-miR-532-3p
